# Trpc2

Organism: Mus musculus
Source: miEAA, NPInter mature

microRNAs (6):
mmu-miR-1896, mmu-miR-31-3p, mmu-miR-330-3p, mmu-miR-466i-3p, mmu-miR-717, mmu-miR-743b-3p
